# BCL3 (BCL3 transcription coactivator) (part 3 of 4)

Organism: Homo sapiens
Source: TFLink, small- and large-scale evidence

Targets, continued:
IGF2BP2 ACOX2 ZNF547 ATAD3A SLC4A3 MDH2 DCBLD2 SDE2 SMAD4 TMCO1 HRH1 GINS4 PRKACB PIGM UBC MOAP1 CYCS ARPC4-TTLL3 RHCG TMEM165 CCDC71L FKBP4 GOLGA5 ADM TMEM132B
GSE1 AKR1B1 TMEM237 SOCS2 HLA-DMB SLC66A3 COPB2 WNT1 ZNF229 ZNF710 MLNR NEIL3 MARCHF7 RBM23 TACC1 AOPEP EXOSC4 FOXJ2 ORAI1 PSD3 NFIX PHF10 MPRIP N4BP2L1 RBM26
VGF ARAP1 HAUS7 CASP9 SAXO6 IGLV3-21 PSMC3 PKN3 SCAMP4 SIX2 NFIB NOP2 GRK2 COX7C SYDE2 GH1 PTP4A3 RLF B3GNT4 PPP2R5A TPT1 UGT1A5 ARMCX5 ASPDH CEP57L1
ZNF217 TUBD1 CCND3 IMMP2L ZDHHC16 PLTP LOXL2 ATP6V0E1 ACOT1 RANBP9 PPP2R2A MEF2D LTAP1 NSUN7 PTPN1 EOMES GIGYF2 TNFRSF10D MAK GPX2 ZFY LNP1 CRACR2B TCF7L2 KLLN
CD46 ACTN3 EDN1 CSTF2T RUNDC3A FUZ NDRG4 MYSM1 ZNF43 TRAFD1 C4orf51 DAP NCDN MSH5 SLC12A9 IL12A RXRA TBL2 NF2 IER2 TXNDC9 SOX13 SUPT3H DUOX1 ZNF799
ADARB1 TCIRG1 THADA ZNF232 ANKRD13A DYNC1I2 FERMT3 TMEM9 H4C1 NUDT22 NFKBIL1 CLPX LTBP2 HAVCR1 TNNT1 IDI1 SPSB1 RTF2 TNPO1 DHRS9 NFAT5 RGS17 SLC35D2 HS2ST1 ZNF397
VKORC1L1 ZNF2 HELZ2 RPL10 MTFR2 DEF8 ASTL SRP19 ACE HOXA3 ZNF585B CEP20 STAU2 ASTN2 MSH3 GXYLT1 ZFHX3 HDAC1 HAUS6 ARHGEF26 ETFA DENND3 BLTP3B UBXN7 NOL9
LKAAEAR1 FHL3 VGLL2 AHCY DEGS2 KAT2B RBMS2 FN3K LTBP4 SLC10A7 GABRA5 UMODL1 IGHMBP2 PTDSS1 MCRIP1 ATR TDH CFAP69 PROCA1 IGF2BP1 OXR1 H2BC3 ZNF3 LYPLAL1 DNAJC17
ADAMTS7 PTGER1 BRWD3 PTPN20 NFKB2 KCTD20 NUAK2 COL16A1 FOXO3 ECHS1 AFAP1L2 RIBC1 RBM24 DPH6 SYTL2 INTS4 C2orf15 DNAJB1 CAPZA1 RPS14 BEND3 TWSG1 TIGD6 STPG2 DDX60L
DGKA ABL1 ZBTB9 NAXE PLA2G4C TWNK PTTG1IP RNF166 RALGAPB MRAS MBD4 E2F5 PRKAR1B TGFBR3L R3HCC1 SMIM26 MTX1 TMED3 MYORG TRAPPC8 ZNF273 ZNF473 RBM25 SNF8 AQP6
RNF123 VWDE PPP2R2D SAMD10 MZF1 TRIM24 TAX1BP1 EDEM1 ATG16L1 APC2 WRAP53 ARHGEF39 KCTD21 PIGK FKBP1A ODF1 PKIB JMJD7 LRRIQ3 ZACN TRPM2 ALG6 NFKBIE CERS1 CDKAL1
CCDC74B SYCP3 KLF2 SARM1 WDR70 SPIRE1 IST1 WWP2 TTL ZNF300 ANKRD37 ACSS1 TGFBI ATP1A3 SDHC KATNB1 TES EHD3 PABIR3 ANG CAMKMT TJAP1 POLM RAB18 RIOK2
RPL41 CPSF7 GK5 WT1 PUDP SBNO1 GOLIM4 RHOBTB1 VPS37D PLEKHM2 CHST3 ZNF34 ZFAND5 TENT4B MCCC1 H1-2 NRP2 LRRC49 ZNF8 ANKRD26 NOCT CKLF-CMTM1 FAM168A TMEM170A LXN
EHBP1L1 POLR1H GCH1 B3GALT6 PKMYT1 HNRNPA1 SLC43A3 CD320 NOMO1 TOMM20L NKX2-5 ALG5 SLC38A2 SPATA2 TNFAIP1 SLC19A3 TPD52L2 BID TTC38 ADCK5 CXCL1 HOXA10 ITGA1 CCDC71 ZNF688
TTF1 PCDHGB1 LMO1 CHSY1 SENP1 AASDHPPT COX5B SCO1 SLC25A25 SLC25A4 ORMDL2 TTC4 OPA1 RNF185 ARL5B ARHGEF10 ACP6 WDR82 UBASH3A ACKR3 UPRT DYNC1LI2 CENPBD1P RCOR2 STT3A
ENOPH1 CELF6 ITSN1 TMEM232 ZDHHC13 PMVK WDR74 GPR107 MTLN B9D1 CAAP1 ALDOA TMEM94 PTPN22 LYPD5 SYNE2 RFXANK FASTK CCT6A CREB3L2 BRIP1 ZDHHC3 ENDOD1 DENND5A ASCC3
UPF3B UBE2J1 TMEM230 CUL9 ZNF75D CDKN1C BRCA2 HOMER2 FAM219B CNPY3 RPUSD1 SPAG7 MBLAC1 HINT2 SUGT1 CCDC70 SLC71A1 FGF22 CABLES2 RSRC2 MFSD6L DERA GRAMD2B POMZP3 LETMD1
PPM1H MOB3B ZNF622 ADGRB1 VNN3P ARSL TFCP2 AAAS FOXD1 CNOT6 GATM SLC30A5 PLEKHG2 DTHD1 RRP12 PPP5C STX2 GNB4 GRINA SPATA20 IL17D RPL10A RECQL HRK TK2
PRRC2A LDHC ZKSCAN5 CMPK1 SSX2IP CCDC77 TBC1D24 SACK1E SLC39A5 ZNF566 ASNSD1 ACTA2 PRKRA NOP10 KLHL7 GAS2L3 MIMS1 ACAD11 RPS19BP1 CCAR1 SAMD15 SEPTIN1 C15orf40 RUNX1 UBB
TMEM123 C7orf57 AP2A1 GDF5 P4HA2 RUFY3 TMEM62 RTEL1 FAM53C CA11 DISC1 NAB1 ETNK1 CASTOR3P ZNF695 CNTRL ATPAF2 NATD1 INTS15 WBP1L AQP3 ZNF689 DECR1 RARS1 PGRMC1
JAK2 GBP4 AGPAT4 CD82 MAP3K3 ARL8B SEMA4A RAG1 CACFD1 PPP1R3C PTPRC TERT NCAPG2 CENPM TTC17 CDK5R1 DSTN ANKRD13D ATP5F1E MATCAP1 RAB33B ZNF512B GSTM4 TOR1B CPSF4
GNB1L MAGI3 LRWD1 CHMP1B H2AC11 CHPF2 SYT7 HNRNPA3 RPAP1 HSD11B1L BANF1 PMS2 CHST15 NBPF9 ZNF776 CMTR1 SENP5 NF1 NRARP BAP18 FANCC MGAT4A ZNF782 NUCKS1 MVB12A
SLC2A4RG SCYL1 NBPF1 DYNLL2 KCNQ1 MED13L FMNL3 SLC67A1 ASB4 FHOD3 LPCAT4 WDR83 CNOT7 RAPGEF6 GRAMD1A ANAPC4 TCN2 GNPTG KPNA5 ZNF771 SMAD5 ZXDC CENPP ETFBKMT SPMIP4
ARMH1 SLC67A2 FGD3 TRABD2B TMEM63B GIPC1 TRMU FBXO25 HES6 ZNF214 EFCAB6 RITA1 FAM13A SCN4B LARS2 CCDC32 TMEM167B CYFIP1 RSPH3 DBR1 ANXA2R USP6NL SLC2A13 HPGD HNRNPH3
ARID1A ERFE NEK9 NEDD4L USP5 NFKB1 RAB23 GCFC2 EXD2 ATP5MJ SUB1 RTL10 CD37 C2orf72 PGPEP1 EPCAM NME6 DPY19L4 DGKD CPEB4 SPG7 EXO1 TAB1 CHRNA5 ZNF687
HTD2 KLHL20 CDC25A PXT1 C1orf53 MAFB KAT2A RNF43 CDIPT ASAP1 GGT5 SLC29A4 PPM1M KNOP1 PLEKHA5 MSANTD2 MPHOSPH8 ACRBP ZNF33A ZNF614 BCL6B H1-3 ZNF548 BIRC7 RIPK2
SURF4 MFHAS1 S1PR2 BICD1 AGR2 MICU1 FCRLB PHKB PRDM2 SLC30A1 GPR63 HSPA1L LAMTOR4 CDK5RAP1 PLD6 DIP2A MYCBP VPS53 NDUFV3 ATP10D LUC7L2 GCSH GGN ANXA6 APIP
CYP4A11 TNRC6B EIF1AD EGFL7 CRABP2 ACTL6A NRROS ST13 TSPYL1 CPE KRABD2 SREBF2 ITPRIPL2 DMKN GYG2 RPS6KB1 TP53TG5 PRKAA1 C5orf63 ZNF862 TMEM169 C8G COPB1 ZNF12 CHD9
OVOL3 NKRF CRIM1 MYL11 POLR3D ZHX1 KRTCAP2 USP44 YEATS2 PFDN5 ZNF367 CENPT SGPP1 RAB22A UBE3B CCN5 SPATA6L SEC61A2 LMBRD1 EXOSC2 TESK1 SNRK SSH3 MIA3 RSRP1
GPD1L SRPX2 NRP1 L2HGDH MYB ARAP2 CCDC125 INTS7 BMPR2 HHAT CCR7 ASIC1 ANTKMT LPXN FAM171B EED NUP155 HMGB2 PLEC POF1B TECPR1 CAP2 METTL21A LSG1 BIVM-ERCC5
ZNF81 HTRA3 MINDY4 MELK ZNF384 ECRG4 CETN2 PIK3CG DMAC2L DNAJC25-GNG10 KLHL11 ZFYVE26 ARID5A HEATR3 PRELID3A PRAF2 SAV1 HOGA1 KPNA6 RCBTB1 TOM1L2 DCST2 LARP7 GUSB SIPA1L3
ENOSF1 F3 PRLH IFFO1 KREMEN2 PON1 VDAC2 CNOT4 FAXDC2 SAMD8 LIN7C AURKAIP1 TXNDC17 MGME1 AK1 LRP5 DDX19A APOBEC3G DIS3 CHCT1 CCNT1 DLX3 ZNF200 TFIP11 BCCIP
KLHDC4 ARID1B BTBD6 ZWINT ATP6AP1L CASD1 TEX14 DPP9 FBF1 CCDC43 CENPB DEPDC4 STMN1 FILIP1L PDCL3 NDUFC2-KCTD14 MRO FABP5 MRNIP SLC25A22 ORC6 MARCHF5 MMP25 TNS2 PJA1
THYN1 RPL35A PADI2 IRF2BP1 SSRP1 ZNF426 GSTK1 THAP5 MATCAP2 CES3 RPS3A DNAH14 FARSA MLLT3 TTC23L CXCL16 TEX30 CTH EFCAB14 SLC25A45 KIAA1191 ZNF593 CTSF TMEM269 PTPN2
ZBTB24 SEC31A GRK4 SLC35E3 MAP3K11 EIF4E COX6B1 UFM1 FKSG59 TIMM10B KATNAL2 FOXP1 ACVR2B COX5A EIF3L KLHDC9 SUN1 USP18 PDE7B HIPK1 CDK16 PEX2 TMEM268 BOLA3 DAPK1
FEN1 GSDMC INKA2 RAP1GDS1 PTHLH TMEM54 HNMT TUBB3 UGGT1 PHOSPHO2 ACACA SPATA12 USP47 MADD PANK3 TUBB4B SRSF8 ZNF621 BLOC1S6 TMUB2 UNC50 LIN7B AUTS2 OCIAD2 POC1B-GALNT4
CTNNB1 SIRT7 PLCG2 VARS2 UAP1L1 DPYSL2 ZNF140 GDI2 STK35 WDR20 PCBP1 SNTA1 CRYBG2 EPHB3 COL6A1 CCDC124 ARV1 PRKACA CHCHD3 CALHM2 NUP35 LGR4 TMEM256 RASGRF2 AANAT
CHPT1 TTC27 FKBP3 STX3 UQCRQ MYEF2 NUMB KRT4 TTYH3 LRRC63 NALCN SCML2 REV1 CLP1 ARPC2 SH3PXD2A EDC3 TUBGCP6 POLR2F TTC19 SCN4A CLASP1 CDC5L MCM4 EEF1D
COQ10B GART ZRANB2 ATP6AP2 ACO1 GPR160 FGGY DMC1 ELAVL3 GDF1 PYURF FAM193A NBAS RPL7L1 TUFM RNASEH1 TIMM17B NDUFAF6 ZNF580 ASIC3 WTAP STT3B MRPL51 MFSD1 TUBB4A
BAIAP2L1 ZNF235 RILPL2 SLC29A3 CHIC2 AKAP1 FNDC3A BMI1 EYA4 HMGB3 CRYM KAT6B PKNOX1 RPE CSNK2A2 SLC25A37 IFT43 CCR8 SYCE2 SYN2 ARFIP2 CAMK2N1 OARD1 RRAGC SNN
PMF1 XYLT1 RASL12 RANBP10 ESRRA SYNGR2 CCDC24 DLK2 HACD3 CLN3 DHRS12 ROR1 KIF22 ANAPC7 CD99L2 SLC25A28 CYSTM1 FSTL3 PRPF3 PRDX5 SMG5 MANF TTC14 TM6SF2 NES
LANCL1 ARFRP1 BPTF CDC26 HDDC3 CD79B GTPBP2 POFUT4 NHSL1 FAM47E NXT1 TSACC ZWILCH ZNF649 MAPK12 ITFG2 IGLV3-22 IFI30 MRM2 SSPOP ANKRD36 PHF12 KPTN NEDD9 C1orf159
SRSF7 USP14 SPC24 PSMB10 RBFA PLP2 WDR77 FBXL6 ZNF846 ELK1 SNRPA1 MORN4 ATP6AP1 EIF3H ZNF732 PIGY WDR48 HARBI1 HTRA1 SNRPE ZIK1 GAK DSP TSTD2 SIMC1
ICAM3 SLC22A4 HNRNPUL1 ZFAND3 INSIG1 CEBPE WIPI2 AIFM1 ADCK1 MRPL50 HIF1AN EEF1G DYNC2H1 BNIP1 HINT3 C11orf98 FBXW7 MARCKS LRP5L MEGF11 ANAPC15 CREB3L1 MARCHF6 FKBP8 SAPCD1
H2BC5 CTSO PIAS3 SEBOX SCML1 ETS1 RPP21 PXDC1 CELF1 HACD4 AP1S1 VHL SLC22A5 SURF2 GPX3 SMPDL3B RTL5 HMMR ZNF398 PSD SLC16A1 RNF5 TCHP ZNF165 AAMDC
PDE11A IL4R DYM UBE2V1 SNX7 TBC1D8 FARSB ATP5F1C SNTB2 MZT2B PSMD5 NEFL MED26 RGS2 VRK1 RALY C17orf113 ALDOC ZNF416 DUSP7 SLIT3 TMEM190 REEP1 EFNA5 SAMD4B
PHKG1 ZMYND19 SMARCA2 RRAGA SNAI2 SPIB MLLT6 TTI1 TATDN3 POLG FFAR2 SEL1L3 SLC3A2 TMEM39A KTN1 BBOF1 SYNGR3 HOOK2 TPH2 MAN2B1 GPBP1 GGA2 ATP13A1 DGUOK RNF38
GATAD1 PLEKHG4B LUZP1 ALDH5A1 METRNL KPNA1 TMEM67 SOX18 RHBDF1 GPX1 ANP32A UTP15 CCNO NPR3 DENND6A HNRNPUL2 RABAC1 SEC23B ST3GAL4 TBC1D16 SKA1 SBNO2 RNASEK-C17orf49 SLC31A1 COA3
ZNF777 TRIP4 NUP85 QSER1 JPT2 ABHD18 KRCC1 KAT7 COCH THBS3 IL22RA1 DDX41 RPF2 FZD7 NPB SDCBP2 UBE2Z PFKM SHLD1 NCEH1 WRNIP1 STK32C MT1F MFSD2A DPY19L1
RASSF3 ZNF469 EGLN1 ZBTB18 MRPL32 ELAPOR1 LRRC28 MED24 PALS1 LRRC57 BRD10 EXOSC5 VIM ZSCAN2 HIVEP3 MAGI1 CORIN TMEM184B DHX32 ITPKA MAP3K15 TYK2 P4HA3 MTCH1 PSMC5
GTF3C3 PLBD2 MAML2 ULK2 RFX2 SCAF4 XRN2 DLC1 ARVCF WDR47 CFAP298 RSPH4A ZFAND6 ZNF714 PAQR5 EYA2 KMT2A ZNF410 POLE2 TOX4 TCTA ZNF654 MRPL1 RPLP0 TFDP1
SCD BANK1 ITGAL SGCB EEF1AKMT3 GPR88 ZNF319 PKIG GRPEL2 PRDM15 LMCD1 ZNF292 ZFYVE19 MRPL28 ZHX3 PSMG4 TRIM66 TEAD1 SLC35D1 ALG3 C16orf95 RPLP2 TRAPPC9 TMX4 POU2AF3
HENMT1 SERPINA3 SYN1 DCAF16 POLE3 MAP3K5 CCS ACAD8 C19orf73 CACHD1 RPS16 PDCD5 CEP55 CHLSN MACF1 TRAF2 ZNF74 SUMO3 ISG20 ITGAE PPM1L TRAJ45 PDZD2 SRF NDUFA2
FICD INHBB CCNC TMBIM1 ST3GAL5 CCDC106 ABCA3 IFT25 ABHD14A VPS37C CEP170 L3MBTL2 HAUS5 PPCDC NEU4 RHPN1 KLHL8 RTN4RL2 TEX12 GPATCH2L CCDC183 GLB1 HERC5 NUP93 TPP1
CDC23 USP16 ZNF746 PDE1B SF3B5 BLTP3A DDRGK1 GNL3 IL11RA CCDC61 EMP3 MYL6 PGBD3 PI4K2A TAFAZZIN SNRNP25 KLHL23 NREP CWC27 MAPK8 BRIX1 PPA2 SHISA5 RIMOC1 IL2RB
USP30 ORC4 DNAH11 M6PR PRXL2B C6orf47 GALNS SAC3D1 ABHD17A HSD17B12 SARNP UBE2H CEP295 ECE2 ODAD3 UBLCP1 CMSS1 RBBP7 FANCG SLC23A2 PAN2 PHLDB2 DHRS13 PRDX3 APOBEC3C
BKGD FZD9 SLC25A17 ZNF518B CLNK RBMX DFFB CLOCK GEMIN6 HOXC4 TAOK3 ENTPD6 CNR1 LRFN3 S100Z TMTC2 RPL37A ARPIN LYSMD1 SMCHD1 ALPP EVL LONRF3 RGP1 DYRK2
TPMT CMKLR2 SCARB1 DLX4 FBXL4 RAD9A ERCC6L2 TSC2 ZNF664 BLOC1S5-TXNDC5 GARIN5A GID4 TUBGCP2 CYP4F12 TOM1 ICA1L C1RL SOST HUWE1 IFNGR1 NUP210L NFE2 TRAPPC3 ARFGEF1 PLXNA3
SLC16A3 MDFIC RARB MATR3 WASF1 CCDC184 SLC25A6 AFDN KANSL3 LONRF1 CYP4V2 WWOX GPR141 NDUFV2 PPID SLTM ANXA11 CCNY C3orf80 ZNF692 GNGT2 EHD1 FAM234B ZNF71 SSR1
HMGB1 OSBP MACIR GCLC RPS19 C2CD2 BORCS7-ASMT TSSK6 PIK3R6 IFT46 CDC7 GDE1 CDK8 NID1 FZD2 TXNL1 FJX1 PCDH10 SEPSECS GPSM3 LEAP2 LTA4H ASF1A SLC9D1 MAF1
SCYGR1 ZNF670-ZNF695 TMEM170B SHF DUS4L CCDC169 LMTK2 TUBA8 TMEM18 TIMM23B CRYZL1 TSC1 PIGU CEP162 VASN STX10 ABCC8 MRI1 ZNF101 NFE2L2 ANKIB1 GDF2 MGST2 MAN2A2 PODNL1
LBP ECSIT RNF25 TMEM260 MARCHF9 SLC38A12 KMT5B TLR6 FBXO32 SLC35C1 ING3 RUVBL2 ZDHHC14 ASB6 ZNF607 NR1D2 TNPO3 INCA1 KIF3C DNALI1 LAGE3 C3orf52 INO80E GLRX ATG4A
NDRG3 SEMA3C ZNF784 TCF3 UBE2C RAD52 CCZ1 AXIN2 SKA3 MET CDK2AP2 HDHD3 ZNF530 OPHN1 PRMT9 CDC37L1 LRRC37A3 HYLS1 DAPK2 MRPS34 FANK1 PIAS4 NDUFB11 TMEM44 POM121
FANCM CCDC28B HTRA2 VPS28 ZNF616 AP3M2 NACC1 IK PRR5-ARHGAP8 SRGAP2C MIEN1 IPO5 ETFRF1 EXOC3L1 DNAJC16 IFT70A CP NUDCD3 FHIP2A HLA-B HS6ST1 ZFHX2 AUP1 IQCC CIAO2A
CACNA2D1 SLC37A2 KIF16B LRRC14 SYNPO2L PDGFD PPAN SPAG9 CTHRC1 IFI6 FAM199X CRTC1 NAA50 BBS10 NAA35 PPP1R42 ANKMY1 NRXN2 XRCC4 DOCK3 CD63 AKAP11 PEAK1 UXS1 HDGFL3
ATXN7L3B ZMAT3 CYP20A1 THAP3 COL4A5 ZFAND2B CLCN7 MAPK1IP1L SYP USF1 LPIN1 DECR2 TPST1 CCL15-CCL14 RBBP8 MAP4K3 PARVB HSPB6 RAB2A RAD51C H2BC26 PSMF1 GRHPR ZFP28 RWDD3
SLC60A2 C2orf92 NAT10 EIF2B5 PLA2G6 MT1A SPATA21 WDR59 ZBTB11 SIX4 ZKSCAN2 ITGB1BP2 KLRD1 C8orf44 MORC3 ALKBH3 IZUMO1 CAMSAP1 GPT PHF20L1 PLBD1 PTER G6PC3 IKZF5 GRAMD1B
ATF7IP PTGES2 ELOC SOD2 CHMP1A NEMP2 LPAR2 HEMK2 HPF1 DAB2IP UBL5 SLC35G6 FCSK MED15 CAPN5 RSBN1L HMSD CAGE1 MB21D2 MOSMO UGP2 FAM216A C6orf62 TMOD3 BAIAP2
FOXRED2 IGF2R PTMS DCP2 SUV39H1 ATP6V1G1 MAPK11 ESYT1 STX16-NPEPL1 CCDC163 C2orf42 NOL7 ELAVL1 HAS2 ABCF2 ZNF839 CLIC2 PRDX6 FGFR3 ERBB3 GRM4 TSLIG3B TRIM3 S100P NALF2
CTSS BRPF3 CNTROB SNX10 INPP4A DCUN1D3 SKIC3 SLC16A10 SYTL1 HECW2 PDE4A TRIM41 CEP95 INTS5 NOP53 ACSS2 CLPTM1L TBCE FGF18 EPHB2 PPT2 SACK1A FKRP SH2D2A MAJIN
CXCR4 PCBP2 PITPNA FBXO48 CORO2B CEBPZ DLGAP1 TMEM150A TTC39C TRAJ44 PIR TNFAIP8 PTMA GPR18 P2RY11 OSBPL1A B3GNT9 DPP6 NPTN DYNLL1 ZNF510 RRP15 ZFP30 AKAP12 MED7
CSRNP2 PACSIN3 ULK1 RAP2B RABIF C19orf25 CD19 HNRNPD CCNJL MRPL49 ZNF280D PLAA GFUS RNF135 PTPN3 CBLB TLCD1 PTGS2 TEAD4 OLA1 ZNF558 ELFN2 MRPL44 KCTD1 COQ3
SGF29 DLG1 DEPDC7 DCAF5 EYS DCAF15 GNPTAB SPACDR CLK4 TMEM217 MCRIP2 BRAF FUNDC2 FOXRED1 COL5A1 TPD52L1 PPP6R3 EIPR1 ROPN1L PDS5B RTN4IP1 EME1 AQP1 RAPGEF1 CDK5RAP3
CASP7 SLC19A1 SLC25A46 LMO7 DGKI SERPINI1 SIRT3 MAN2B2 KCNV2 FAN1 CDS2 TCF20 TSGA10 GOLGA8M ZNF141 METTL8 ZNF280B GSR CLTB DPAGT1 OBSCN-AS1 TIGD4 RECQL5 UPP2 JSRP1
TTC3 RNF32 GANC CBX5 HSPA9 STRA6 RXRB CYB5R1 TRMT10C POLD3 PINX1 SRCAP TPGS1 MROH1 SIKE1 RHOB MAP3K9 RBM42 CIMIP6 COL7A1 ADAT2 PERP ADAMTS17 TINF2 GNE
SLC27A3 THOC5 C1orf50 PPP6C SVIP NDFIP1 TDP2 GFI1B H2BC14 RIPK4 ZNF484 SMCO4 RPL17 TOMM7 GEMIN4 HAS3 ANKZF1 CASP2 ZNHIT1 VPS39 RBP4 CCNE2 CHMP4C ZNF189 TIMM22
MIER1 ZNF385B BABAM1 DNAAF4 EMC6 PPP1R37 TMEM121 PHYHIP HSPE1 JADE3 SPOP OXNAD1 SH3BP5 ESR2 WBP11 VSX2 CUL3 NAT9 PNPLA4 TNFRSF10A RABEP2 RAP1B PLVAP EPHX3 MUL1
POLR2I SACK1G RPS21 SDHA AMFR GNB1 MEIOSIN BUD31 STARD3 TTC23 ZNF284 ZC3H8 AKNAD1 PTGER4 UGT2B10 NIPA1 DOT1L NSUN6 NDEL1 CAV1 DRC1 ATP5ME GET4 TPM4 SNX9
LGALS8 PRR7 RBM14 AGGF1 SH3RF1 PDK1 LMBR1 PAFAH1B2 FAM227B NBPF3 XPO5 SLFNL1 RABGEF1 ATRAID FLII ANKRD18A PRRX2 OSBP2 ELK3 KLHDC1 ZFP37 GABARAPL1 TRIM34 PJA2 HM13
TDRD7 EIF4EBP1 IKBKG PLA2G4B SNAPIN WRN DNAJC24 PHLDA2 GPR157 RUBCN SH3BP1 CENPI NCOA5 GFPT2 DDX3X FIBP HEATR1 SQLE TBC1D10B CTXN2 NNMT MPP3 IMP4 IFT81 CD101
SERINC1 SOCS6 EDEM2 HSP90AB1 SHCBP1L UBE3A PRR19 ZNF511-PRAP1 ZNF148 CACNG7 MAP7D1 RAPGEF2 ZMYND15 SMAP1 PPIL2 CXorf38 THG1L PPIL1 RCN2 ALOX5AP HACL2 NIPSNAP2 DCDC2B LMF1 IGHA1
CCR10 BCAR3 RFC4 KYNU SLC4A8 DLEU1 RFX7 CACNB3 TRAPPC2L CBX4 YTHDF2 ZNF564 TMEM214 PLA2R1 ZNF260 IRF5 LDAH NOP16 SF3B3 STUB1 SLC7A7 XK ZNF41 STRADB TAGLN
NCF2 AP5S1 SMC1B RNF227 RPS13 AMD1 ZNF106 TBC1D9 PLPPR3 RABGAP1L VKORC1 HABP4 LDB1 FBXL12 TAF5 ZMAT1 LIG4 ENO4 CDK4 EID1 CHD8 RGS3 C12orf60 ZNF236 ZNF772
HMGN1 LAD1 ETV4 PFKFB4 EEF1AKMT2 SLC49A3 SLC39A9 GTF2E2 TRIO PXMP4 GIT2 PIKFYVE HIC1 CUEDC2 SLC30A6 NCF4 KCNK5 MANSC1 TPM2 SMAD2 FIZ1 GPR108 FBXO7 SUFU DRC8
TARDBP ATP6V0D1 SLC35B3 DPF1 SF3A3 HEXIM2 CACTIN PDZRN3 PCM1 SNAPC5 GCN1 IFT22 LRRC8A AP3B2 ATP1B3 ANXA2 UBE2E2 HAPLN3 ZRANB3 EHHADH EME2 FIGN CRIP1 TWF2 SPOPL
TONSL ESYT3 MRTFA NOL12 BIK FAHD2A DMTN FAM151B PAICS CCDC47 CSNK1E IWS1 LCA5L PIP5K1B FTH1 HDHD5 CYP3A43 TXNDC5 LRRC8B BTRC MICALL2 CNN2 TBC1D7 SYNJ2 ALDH18A1
XPO1 BPNT1 ID1 TPRG1L ICAM2 CYP2E1 RCC1L MTMR2 FCHO2 ALDH1A2 UPF2 KIF21A ZBTB7A AK7 OSCP1 CLUH MUTYH YTHDF1 SPNS2 SLC25A26 SBK3 SERAC1 GNL1 THSD4 AKR1C3
PTPRJ GLOD4 GTSE1 VBP1 ZNF485 DNAAF10 KRABD4 PPP1R15A ARCN1 WDR43 MT-ATP6 AVPI1 SYNE1 MYO9B FAM3A ATXN7 DEGS1 TRAJ9 HADH ERV3-1 MAPK3 ARRDC2 CIAO1 EFHB EIF4EBP3
RALGPS1 FAM174B PICALM TRMT13 SMU1 ZNF845 RAB15 PTPN12 PPIH TTC9B SRSF10 RBP5 PLPPR2 PNRC2 SKIDA1 EZH1 USP12 TOX2 ADIPOR2 PARP6 EOLA2 PSMC6 ERMN CFAP300 LPP
PDHA1 TBPL2 TEKT1 SLC68A1 TENT5A C1orf232 FAM86C1P BMP8A FOXL3 HSD17B1 HEATR5A TBX10 MRPL41 CLN5 ARHGAP25 APLP2 SASH1 CARINH ZNF180 DDX49 CNKSR1 TRAJ31 DENND6B KDM3A INA
PLS1 P2RY8 HSPB1 WDTC1 FANCD2 PTCD3 SULF1 ALKBH1 PPT1 HNRNPC ATP5F1A ANXA8L1 PFDN2 HEPH PSMC4 MIPEP TUBB LASP1 ACADSB VPS37A APBA2 MBNL1 DENND10 TRAF6 INSL4
ABCC12 TMUB1 TMBIM4 FBN3 TMEM107 XKRX NDUFAF2 SHOX2 DNAJB2 PRRG2 CEP72 TFR2 MIDEAS RHOA TMEM175 WDR93 NUCLEOLIN STRN3 IRAK4 FMC1 MYOT CXCR3 XPO6 APTX ULBP3
ANXA8 GPR21 APBB1IP SLPI PHPT1 GLTP ZBTB1 ZFP14 KIAA1671 PGM1 KANSL1 APEX1 TOE1 HOMER1 ATF1 SCAI CCDC136 SGCE HDAC5 SMURF2 RTCB TMEM9B KDM1A H1-5 TSC22D2
OTX1 ZC3H12D RNF44 NELFB KRIT1 LRRC75B ARHGAP17 ZNF615 LIAS TMED1 NFKBIZ SLC30A7 TVP23B BPNT2 OSBPL6 MGLL MICAL3 TOMM34 XPO7 COMMD10 TMEM95 HMG20A STK17A NKX3-1 ESYT2
PPP1R16A AFF1 PLEKHH1 ME1 NDUFAF5 ISOC1 ZNF296 DNAAF11 EEA1 LCN15 EIF4G3 BANP GEM MAP2K1 PLEKHA1 SPCS3 NPIPB2 PRKAR2A GPC6 C8orf76 ZCWPW1 PRKCH TNFRSF10C VAT1 KYAT1
ZBTB6 YY1AP1 ELAC1 C5orf24 CBLC EIF3K SLX9 SYCE3 SLK HBP1 UBA2 DRC4 LBHD1 SYNE4 COMMD6 PHF7 YTHDF3 TNNT3 HYOU1 CD44 TXLNG HK3 ZNF280C QRFP SART3
LAT2 ZNF23 SUGP2 CAPN8 RERE KRAS UBE2E1 MAPK9 NR2F6 BABAM2 HMOX2 PGC JUNB ATG9B MUC17 SNX27 MORC4 S100A14 PBRM1 VPS13A MLXIP PSMD8 CNOT6L ZNF680 NDOR1
NFXL1 MTCL2 GBA1 PPP1R12A HIP1 PAF1 DTWD1 DIAPH3 ZNF546 MAN2C1 PRTG C11orf65 ATE1 CCDC69 LLGL1 NOTCH4 PCDHB2 FRMD8 C5 ODC1 CYP4F3 WFDC3 PRNP EZR COX10
RHBDF2 PRCC CDK13 RMND5A USP43 LYSMD4 PEA15 PRMT6 TNFRSF17 HPS6 SAXO2 NOG CEP41 KCTD16 EEF1E1-BLOC1S5 TRAJ52 ING2 COPS7A EBI3 MRPL15 DOP1B PTPRA DENND4B CLEC17A INO80B-WBP1
UGT2B15 BRD4 ABLIM1 H2BC21 THOP1 PARD3 AIFM2 COXFA4L2 YIPF7 HERC1 SPAG4 KRT10-AS1 CHD2 NUDT14 CCDC102B IQGAP3 CLEC2D SMDT1 GALC LBX2 AK6 MLLT1 AURKB AGBL3 CHCHD1
CALM3 NOA1 PRPF4 BNIP3 DCXR RSL1D1 MCRS1 UBIAD1 RNFT1 AGO3 NDFIP2 AMOTL2 MYO1C H2AC21 SEC13 MRPL2 TSPAN6 TMEM141 FPGS DLGAP5 LIX1L AKR1A1 GADD45A RASSF6 EEF2KMT
GTPBP6 CAPZB SLC52A1 IRAK1 ANKRD31 TXN ALKBH6 MSL2 SLC26A6 ATOSA NDUFS7 SFSWAP DEDD AK2 CHFR DNAJC28 ARHGAP1 SLC71A3P RRP1B POLA1 FREY1 H6PD SEC63 GNL2 EPC2
SPSB3 RPS15 CCDC110 SGMS1 GOT1 RPF1 IER5 TIMM23 CASZ1 TEX22 DHX29 MRPS21 PBLD MARVELD2 RSL24D1 SRGAP2 GLCE USP39 SRI TGM2 CBFA2T2 SLC38A10 PLEK TNKS2 FBXO42
SELENOH PAM TMEM87A WWP1 FOXK2 ACKR2 NSL1 SMARCAD1 KRTDAP DCPH1 TXNDC12 MRPL24 NCAPD2 AOC2 PALLD ZKSCAN4 SPMAP2L STAM2 KSR1 TIMM8B SLC9A1 TPST2 PXN PHKG2 AHRR
RBAK UBE4B KXD1 RCC2 YBX1 ALB ZNF16 CTF1 MTERF1 STARD6 TSPAN33 ITPA SMYD3 SLC29A1 DNASE2 EDRF1 PSMC3IP DYNLT3 BAZ2B MAPK10 RBAK-RBAKDN PRUNE1 ANAPC10 OPTN ZNF608
ALG1 OLFM1 DYRK1A SDC3 SAP130 STAT5A CROT RFFL CAMKK1 THSD1 CCNG1 CSF1 BET1L LAPTM4A ADO C15orf61 BNIP2 ZNF786 ODAD4 LHX4 FASTKD1 STXBP4 KLK10 NOL11 SMTN
USO1 RDH13 EIF4A1 ZNF117 INO80D CLINT1 OGA IER3 LIG3 ZNF277 CTSW CC2D2A FSCN2 PAAT EIF2B4 AURKA ARF1 GOLGA7 HSD17B7 ZCRB1 MYH9 PTCH1 MRPS18B SERTAD2 SCARB2
RBM4 PRKX RGS6 RTL6 SFT2D2 YEATS4 ZNFX1 SNX14 TMEM182 NDUFV1 GNAT1 CIPC DCTD DBF4 PRORP ZBTB49 OSR2 GLO1 IL17C ZNF670 SLCO3A1 CRIP2 DCAF10 PRPSAP1 SLC35A4
IFIT3 SYCP2 PLA1A COL6A2 TTC21B SYT17 ZNF175 SUSD6 CMTM6 KCTD17 MUS81 UCK2 NAPRT RASD1 TUBA1B EXOSC9 PPP3CA RPP38 ILRUN DDHD1 CRYBG3 FYCO1 ITPRIP PRPF8 TPBG
TFAP2E FERMT2 METTL5 BORA THOC6 CBR4 ZNF555 TMPPE FBXO24 NHP2 TMEM164 VLDLR NDUFA6 TLK1 SLC25A44 KHNYN WDFY3 SLC2A11 CCDC134 METTL26 SPACA9 GTPBP1 AP1B1 KDM4C NTN1
MAST1 FNBP1L FBXO43 ST8SIA4 NCAPD3 PITPNB FBXO39 NTN4 LIF IGBP1 KCNIP2 ENPP1 TEX10 USP10 NSD3 DPCD S100A6 TNS1 DNAH2 HSD17B6 GORAB PPCS TRAF3IP2 CRIPT NUDC
TAF8 TMEM131L DHRS3 SLC9B1 P4HTM ANAPC13 SOX9 FAM13C ITGB1 POLR1D RASSF1 SERPINE1 ING4 RBPJL GBA2 NOXO1 SOCS7 CFAP65 CDC42EP2 ARMC5 PLCD3 SLC25A15 CCDC12 NFYB AAMP
ZNF611 HMGXB3 SLCO2B1 FARP2 RIOK1 TCEA2 NSMCE2 KCTD5 C21orf91 NDUFA5 ROBO1 HRAS NOD1 OSR1 HNRNPA0 HAUS8 MORF4L2 UBE2T XBP1 HIGD2A CCNYL1 TANC1 ACTR5 FAM228B RMND5B
C1QL4 PDLIM2 RFTN1 FAM227A ZNF207 MED29 CBFA2T3 COMMD4 MCTP1 DNAJC6 TSNARE1 DDX27 TUBG2 ALS2 RAB10 RENBP SH2D7 ROBO3 RPL36AL SSH2 EMC9 EFNA3 ADAMTS3 PGAM1 FMO5
DNM3 FSD2 SNAPC3 UBE2D3 LOC645967 LRRFIP2 TGFB2 TIA1 PIP5K1C CEP97 SDAD1 DNMBP SH3BGRL TM4SF4 LDAF1 SLC38A7 PMS1 GORASP1 TRAPPC1 TRMT2B ZW10 MRPS11 OGFR HNRNPAB LAMA2
KLF11 TAF5L SIVA1 SNAP25 CALD1 RASSF9 SLMAP UTP3 NEK4 MCTS1 STRAP UTP25 SYNCRIP GPHRA PRDM10 TPPP AFF3 PARS2 MAN1A1 ZBTB14 ZNF77 ANKRD52 LRP11 CREG2 STK11IP
PTPN18 REPS1 CIROZ H2AC14 GGT1 FTCDNL1 TMEM45A TFCP2L1 NECTIN1 NAALADL2 TARS2 SCRN3 TANK TAX1BP3 MRPS6 TRUB1 RNF6 HDAC11 IL5RA LYL1 ZNF865 C4BPB LUC7L DEAF1 MLX
PAIP2 TP53I3 TRAJ48 SLC35F6 CCDC117 NUP153 JUN NOTCH2 DCAF6 GPR176 C17orf58 HECTD2 TBK1 CHST7 PPP1R11 MKLN1 NTN3 TMA7 BRD3 SRSF3 GLI4 STON2 NUP50 ELK4 CDC14B
RABEPK CPO GLRX2 CYTH3 SPTSSA SLC9A6 EFR3A SPCS1 MPIG6B PSMC2 ST6GALNAC4 KIN ZNG1E DHRS7C COQ8A PPARGC1B MARCHF4 SBF2 GK POLR2D EPHA2 ZNF134 TTF2 STRBP STOML1
TIGD1 ERMARD RNF224 CHRND PLPBP MASP2 ABRACL FOSB IGLV6-57 PBX3 PML TRMT10A DPH1 ZNF391 SARS1 COX18 IL17RB PRPF19 ZMAT4 GTF3A FKBP10 RHOF NR5A2 NSUN5 VPS11
MCM9 TCTN3 MRPS23 BCS1L INKA1 ABCD1 EID2B SEL1L ZNF585A NINL MALSU1 TASOR2 SH3TC1 ATP2B3 DCAF17 TSC22D3 C18orf32 SANBR TMC7 TM7SF2 CFAP52 VEPH1 GPRIN1 HELZ MEGF8
ABHD11 POC1B LMTK3 SPATA2L SCFD1 ASPH CCNE1 DOLK ATP7A GLIPR2 SUMF2 KLHL42 HOOK3 VDAC3 C19orf12 NDUFS3 CADM4 LPCAT1 SLF1 PHF24 DHRS7 GLE1 DENND5B ALMS1 SP100
SUPT7L B4GAT1 IGF1 GEMIN2 ACAT1 GRAP2 HEXD PDCD2 MFNG ZNF133 ZNF821 TIGD2 GAS2 ABHD16B TRIML2 H1-4 SUMO2 STARD9 NUP205 PRKCQ PPP1R13B HIVEP2 EPG5 INO80C FASTKD4
LGMN STK11 PKN2 PRDX4 PGD MSRB3 PPM1F RASA2 SH3D19 LSR ENKUR SCP2 CEP83 BMERB1 DARS1 LGALSL LITAF GTF2H3 PEX6 TMEM102 CIB2 PWWP3A GCNT1 RIGI CTSB
TOLLIP YPEL3 ADNP FRMD4B NAT1 MGST1 CLDN1 PRDM5 TRAF7 GLMP RNF149 SMARCA4 NR4A1 ATG7 SPCS2 ZMYM4 COXFA4 ADGRF5 ALKBH7 CA8 ARSJ PGAP4 PIWIL4 TFAP2C TBC1D8B
GTF2H5 NT5C3A RMDN1 KIF5A ATP5MF-PTCD1 ZNF584 RSPH1 TNPO2 GPS2 BNIP5 PRPF6 TMEM47 DKC1 FOXA2 NOM1 MYH10 CCDC3 STARD10 AMIGO3 MAPDA IFT20 NFX1 CNTNAP3B HMBOX1 HSDL1
PIERCE1 SULT1A1 USP2 IL9R MLPH VPS13D IL6R COX20 PINK1 PLEKHN1 NT5DC2 SLC2A3 SEC61G CDC14A BCAM LYRM7 BCL2L12 EXOSC1 MED23 TAF1D NR4A2 AKT1 SPX HBG2 PMP22
STK17B C1orf226 EREG POGK HSPB9 MRPS5 ARL2BP FBXO9 FAHD1 ASGR1 PPTC7 LRP4 CBL EPC1 KLF10 METTL15 LYNX1 TMBIM6 IDNK IDH3A CYTH2 SS18L1 LMNTD2 ENDOV CSPP1
C6orf89 ITPRID2 FBXL8 H3-3A EOLA1 KDELR3 PSMB9 RSPH6A DERL1 ARMC10 CEP76 CD36 PPP1R21 ATAT1 ZSCAN20 CACNA1G NGRN IGFBP7 AZIN2 BRPF1 CLIC5 ADRM1 CKAP2L ASMTL UVSSA
BAG3 BCAT1 CPSF6 WBP2NL EPDR1 GSTZ1 TTLL4 PPP1R26 ZNF7 GPD2 ZNF221 DUSP12 CLTCL1 WDR62 PSORS1C2 SESN3 TAF15 DERPC PAXIP1 ATF2 MYOCD PAXBP1 MTMR9 CANT1 SEC23A
CIDEC FKBPL GSTP1 GPALPP1 CNOT1 ITGA11 LMBRD2 NKTR CDK5 VAMP8 RPS26 NISCH RHOQ COG6 AKAP19 BLNK BACE1 RGS9 APOO PKM EIF4EBP2 CDKN3 OGG1 SLC46A1 PIH1D1
SLC41A3 MAGEE1 NSRP1 PTS IAH1 ZNF446 FNDC3B FCER2 MALT1 ZNF773 UROS HEATR5B ATOH8 ZNF24 ASL SGSH RHAG FAM220A WHRN TAF6 C2orf68 POP5 ELP6 MAP3K12 DPY19L2
RAD21 LHX3 GAL3ST2 NR2C2AP MCL1 C19orf53 NDUFAB1 DCK UGT2B28 SHROOM3 DAXX SOCS4 SCLT1 CNNM4 CPLANE2 CYFIP2 VEZF1 ANKRD16 ADAM9 PIMREG LAMTOR5 PRR12 ECD SCLY ATP6V1G2
FGD6 ERLN PHGDH NOAZFP C1orf116 NGDN PPIC ZNF79 HDAC6 GRB2 CCDC28A-AS1 PRR14 P2RX4 BCAP29 WDR90 KCP CCN1 ABCF3 SRRT CEMIP2 ZEB2 TDRD3 SH3KBP1 SGPL1 BORCS6
CHST13 RPL30 UCMA IKBIP RPL26L1 CCT2 SLBP GABRB3 ADORA2B SRFBP1 LOC440313 CYB5R4 ANKEF1 APC RTEL1-TNFRSF6B CACNB1 PSMB7 SAP30L ZNF341 WDR75 LZTFL1 BACH1 RECK PIGQ DDX17
TGFBR2 ZNRF1 DNAH5 RGMB UBE2W KRT10 IGFBP2 ABCF1 SRRM4 UBE2G2 TMED5 GFI1 AARS1 TRAJ6 SOX17 RO60 RILP MISP3 ZNF177 NPW RMDN3 LMX1B MSTO1 KIF13B TMEM255B
HNRNPF GFPT1 PNMA1 U2AF1L4 C1orf216 ZNF275 CCR3 RAB4A AGPAT3 NFATC3 SETD6 NLRC5 HNRNPH2 ABI1 IDH1 DDAH1 DDX18 APOH RNF208 BCORL1 H2AC4 PAQR9 CR2 CRYAB ARL6IP1
ZNF227 STARD5 RTKN2 DNAI1 AP3B1 SERINC4 IL17RD SLC25A33 NAAA MMRN2 OSGIN1 MMP11 PCSK7 EFTUD2 BTBD1 ACADS ERLIN1 ACOT7 CREG1 MPDU1 GIPR CTCF INPP4B BEGAIN CASC3
POLR3G DICER1 ZNF10 MTRF1L RAB6A C19orf33 PLEKHA7 FGD4 ZC3H4 DUS1L FRAT1 MRPL46 NUCB2 SCFD2 CLSTN1 CD69 OSER1 STUM NMRAL1 RNF19A EEF1AKMT4-ECE2 FBXO45 ADCY7 CSE1L GPATCH2
ZNF26 CNKSR2 ARFIP1 DNAI4 NIPSNAP3A MTUS1 TTLL6 PTEN MSRB1 SLC66A2 ELL3 MXD3 PRR4 ADAM17 GUCD1 BRICD5 FBXO22 PDAP1 SYBU POLR2A DYNLT4 SUN2 ARNT2 GSTO2 UQCC3
DLX1 TRAPPC11 BIN3 ARL15 PRRT1B WDR89 PRH1 CTNS NPEPPS POMT1 STXBP2 NME4 STX8 USP49 ASNS USP25 FBXL3 KCND1 ASF1B GLIS3 DENND1C CHD1L TLCD3B ELF4 SLC1A4
DLK1 ZNF837 CRMP1 CD81 ZNF337 INPPL1 FADS2 SMARCA5 P3H4 TRAM2 PLEKHA8 ACMSD MTHFS N4BP1 IVD DENND1B GABRE TBPL1 MCEE TMEM216 HACD2 OGFOD2 DHODH RFC5 IGFL4
NECTIN3 PHF11 GIT1 COX6A1 LMNB1 ARHGAP23 GATC SEMA4C HECA NIF3L1 SPRY2 RNF214 GRIN3B BCL7C DIDO1 RBM4B RBM5 PDCL ANXA7 IL17RA MARCKSL1 ETV2 GAS6 PANK2 IFI35
LMNB2 TACC3 ANLN MCM2 PIGC MRPL9 CRY2 AMMECR1L NAA16 NEK3 PFN4 CSTB ZNF138 TEFM PTBP1 KCMF1 HERPUD1 KIAA1328 PDE4D LHPP ERLIN2 HDX XPNPEP3 GPANK1 RAP2A
DNAJC2 ANKRD33B MXD4 ZNF641 FAM222A ETV6 SLC40A1 ARL1 NIT2 SPICE1 HUS1 TRIT1 PI4KA MEF2A ZNF672 UBQLN4 SINHCAF PPP2R5E MTX2 CITED4 AMMECR1 PRC1 GPR27 GBX2 UTP23
DNMT3B UGT2B7 GTF2F2 PSORS1C1 ZSCAN26 PRKAG1 GABBR1 PFAS TRIM4 ABRAXAS1 RPS11 TGFBR1 NTPCR SCMH1 EEF1AKMT4 INVS PELO KYAT3 GFOD2 SPHK2 MARK2 HORMAD2 JPH2 C1orf21 ARHGEF28
ASAP3 LGALS3BP DDX6 PSEN2 FZD5 TRAF1 FHOD1 FN3KRP RNF182 EOGT GMFB MIIP RPGR TMEM37 CCNB1 MAGED1 DGAT1 EIF4G2 LIFR TASL PPP1R3B ZNF829 DBI ZCCHC2 LENG1
IGF1R PRIM2 FANCL TLK2 RAB27A NUDT2 ZNF502 GCHFR MED28 PHF13 KATNBL1 LRFN4 HOXB5 WASHC2C WDR33 METTL14 RIMBP2 ARRB2 DR1 DPY30 PITPNC1 MTHFD1L AFMID HMGN4 C1orf74
H3C15 ZNF445 HELQ PCBD1 TCFL5 BRI3BP GATB GAR1 CNOT11 FBXO34 KTI12 ALG13 ARL16 GADD45B TP53RK PCYOX1L RAB5B KRT7 SLC45A2 RPS6KB2 THOC1 SETX CLDN16 NEK6 RHOH
NOTCH2NLA REC8 BTLA DOP1A EEF1E1 RBMS1 TRRAP EXOC3L4 LRCH4 BAP1 VPS29 SELP MACROD1 SLC35A5 MOCS1 NUDT17 EXO5 STX12 TBC1D9B PEMT COPS6 TRIM58 SKIC2 PAFAH2 ABHD16A
UBR4 ATXN3 TRAPPC5 FBN2 CELF4 RAC3 ANXA3 CPSF2 CCNA2 TBXA2R ZDHHC1 ZBTB43 RTL8A SH3BP5L NELFCD MAD2L1 KIAA2013 RRP9 DACT3 TNK2 SPTB RPL29 COX7B SOX21 MAGOH
LTB4R2 CAT CFAP68 AMZ1 NSMCE4A GPR35 TMEM250 AP4M1 UHRF2 PIGP RPS15A CEP350 SAMD11 SNAI1 MOB4 ZDHHC23 PHAF1 SLC22A23 SRPRA FBXW9 UBE2J2 SARAF CHMP5 SESN2 POMT2
KBTBD2 COG2 BRMS1 TYW1 DDX31 PDCD2L SPECC1L KMT2D BRCC3 GNPNAT1 DHPS VPS13C ZNF251 VPS26C MED20 CES4A STX5 ALAD IQCN ZNF83 SLC35F2 LHFPL2 TMEM161B VEZT ZNF385A
ST6GAL2 BCL7A SORT1 BTBD2 MPG CEP120 PGRMC2 DOLPP1 ARHGEF25 ZNF572 KANK1 SCGB2B2 SPRTN PRPF38B KIF21B PSMD1 C2CD4B CEP44 CTDSPL2 PLXNC1 VPS16 OIP5 CFAP141 SPIN2B GPNMB
ADNP2 RPS28 LYSET CYC1 SRSF12 BCKDHB UBE2K SHANK2 USP32 GPATCH3 TMCC2 SOX15 TOR1A SIRAL1 BIVM SELPLG PFDN1 HASPIN PATL2 CARM1 NCK2 SHMT1 RPL9 MRPL42 LMLN
ACAP2 TTYH1 DNAJB14 MYPOP ARL8A IFT70B PRMT2IP FANCE GRIK4 EAF2 ACADM LIMA1 CASP10 ZMYM5 NEIL2 KIAA1586 CS JAK3 ZBTB10 SMC1A TMSB15B TGIF1 ZNF613 FASN PEDS1
CLMB HSPA13 C8orf33 VPS51 APPL2 ARHGAP10 IER5L FEZ2 XPO4 P2RX5 NUTF2 DHX30 NUP88 ACBD5 GAPDHS FBXO16 USF2 GOLGA1 CATSPERD AP4E1 ZNF449 CCNP KRTCAP3 SACS AP1S2
TMEM132A SEMA4D VSIG8 CCDC192 RREB1 ZNF703 PPP2CA ENKD1 ICAM5 ZFAT ENOX2 TAMM41 NDUFA11 GTF2H1 COA5 CHMP7 KIF5B UQCR10 ITCH ORAI3 EI24 FYTTD1 CNOT10 RFWD3 SH2D5
UPF3A TMEM263 MCM5 CARF TAB3 C5orf47 GRIPAP1 CDKL5 PEX13 CACNA2D4 ADIPOR1 NSFL1C PAQR6 REV3L MAGEH1 PSME2 RANBP6 HOXB6 ZNF565 CREB3L4 C1orf174 GPN2 UCKL1 SRSF11 HNF1A
BCL9 OSBPL3 OGFOD3 LACTB2 CHKA NBR1 B3GALT4 GOT2 CFAP263 FAAP100 VTI1A PCSK4 RANBP17 NTSR2 ST6GAL1 ZCCHC17 ZDHHC6 TBCA KLC1 PCMTD2 FBXO5 FGD1 ZYG11A ARMC8 ZNF417
PRKCD CDCA3 PCDH1 FAM135A GDPGP1 MED16 TICAM1 PRRC2C KHDC1 C4orf33 LRRK1 ENO3 FAT1 VPS35 YIF1B SLC27A5 VWA8 LZTS2 CORO1B PRAG1 FIBCD1 GPR55 MRPS12 PLEKHM1 VWCE
ZNF808 CTPS1 LYAR WSB2 WDR38 MRPS24 HDAC9 FAM222B TMEM41A TAF9B RNPC3 TMED7 ANO6 BZW1 PITPNM1 MAST4 RNASEH2A TUSC2 PARP12 SPR FRAS1 MOCS2 UBASH3B POLI TEX9
CFAP298-TCP10L MAGT1 ZNF561 POLR2B SCAF1 SPATS2 CNOT3 TMEM203 ZNF543 CNOT8 BARX1 TLE3 BIRC5 ALKBH4 MRFAP1L1 PKD1 MPLKIP DPP7 THTPA BLMH IMPA1 COL13A1 FRRS1 PACC1 ZKSCAN3
NOXA1 ANKDD1B NEIL1 COLEC11 RAB34 GZF1 CALB2 LNX1 RWDD2A PRKD2 ADCY5 C9 CSF2RA GALNT4 ZNF524 SLC25A19 ITPR1 PRCP PEX14 B3GNT2 NAP1L4 TBC1D10A SLC38A9 IFNGR2 LIN37
BAZ1B CACYBP PACRG TMEM179B PFN2 BMP8B REXO4 MAST2 FANCA PLAUR IQANK1 DPH5 CARMIL3 PAN3 CPAP FDXACB1 TJP1 TTLL13 TLR5 VOPP1 TSEN2 SOS1 RNF114 TCF24 STX1A
SDHB EEF2K SND1 CYB561 USP40 SMUG1 PTGR2 CAPRIN2 LAMB1 ZNF487 OSGIN2 RBSN NBPF12 INTS6 MYOM3 UQCRC2 CCT3 CLTC NGLY1 TIPIN SLC31A2 EXT1 SLC5A11 VAX2 SFTA2
BFAR BYSL ADGRV1 ALAS1 HFE BBS12 GINS1 TRPM7 SBF1 CCDC126 HYAL3 TMEM218 TRIM6-TRIM34 PCMTD1 B4GALT1 ASAH1 ZNF713 RASD2 ZNF655 STK38 ATM PGAP2 DUSP11 SLC25A12 STRN4
ZNF800 DET1 NSDHL OPN4 DDOST CUL2 ADCY6 SLC10A3 PRMT1 SEC16A MXRA7 ATPSCKMT NOTCH3 C8orf48 HEMK1 PPP4R3A ABCC3 NASP ZNF335 THAP9 MRPL22 PLEKHA6 CPEB2 RNF151 ERMP1
ARHGDIG KPNB1 LMAN1 RPRD2 CPNE1 LYRM9 DNAJC14 CCDC90B SH3BP2 CTSA CFAP418 SMPDL3A STK33 MAPKAPK2 AADAT LRRC45 A1BG ZNF256 SDF4 P3H2 GGCX E2F7 SLC25A10 GOLT1A MTFR1L
